Transcription factor: BBX (BBX high mobility group box domain containing)
Species: Homo sapiens
Database: ChEA3 tissue library, upper GI
Content: genes co-expressed with the factor in samples of this tissue

Co-expressed genes (300):
UPF2, SMARCE1, ADAMTS3, SRL, SRSF11, CNOT8, WBP4, ANKRD11, NACAP5, CEP290, NBEAP1, TTC3P1, CNTN6, CREG2, CACNB1, BLOC1S4, YY2, OVCH2, GCM2, PAMR1, CFAP36, KIF25, PIGC, MARCKS, NDUFB4P1,
AC006978.6, TSLIG2, ZNF830, NXT1P1, C14orf93, LSM8, RPL9P31, HMGB1P3, CTD-3066C23.1, MYL12BP2, OSR1, METAP2, DAQB-143M3.10, AC004953.1, ISYNA1, AL356289.1, DRD1, RPA4, RP11-417L14.1, DDX55P1, RBIS, CCDC39, RP11-762H8.2, RP11-313P13.4, NANOS1,
MALSU1, GDF5, IFTAP, KIAA2012, FHAD1, ANKRD45, AC006335.11, POSTN, RP11-483G21.3, RP9P, PMS2P6, CDK11B, METRN, SLC25A39P1, AURKAP1, RP3-337H4.6, ZNF503, EEF1A1P36, ERBB4, MOB1B, RPS15A, PDZD7, MNS1, RP11-1042B17.2, SDAD1,
RPL22, ANKRD12, YWHAZP6, DDO, RP11-339B21.8, ATOH8, CCDC191, AC002075.4, DMRTA1, ZFP37, NSUN5, MYO6, CSPP1, RP11-1042B17.1, RPGR, SNRNP27, XPC, CREB3L2, MEST, SPEF2, CFAP53, COL16A1, DNAI3, NHLRC4, C4orf51,
RP11-156G14.6, ZNF66, RPL23AP66, SUPT3H, ANKRD26, ANGPT1, RP11-20O24.1, RPL36AP10, RPL37, BARX1, NSRP1, GTPBP3, TBC1D12, ARHGAP6, NUP210L, BEND2, CFC1B, CSTPP1, TTC16, CFAP45, RPS12, RP11-477G18.1, KRTAP5-4, MYH4, METTL2A,
RP11-1072C15.1, TCEAL4, CRTAP, MEIG1, PTCD1, CCDC157, ZIK1, EPM2AIP1, CFAP299, MRPL58, UTP23, BIK, GULP1, CHCHD6, ALMS1P1, RP11-147L13.7, KIAA1755, MPHOSPH8, SPAG16, RARS1P1, AC069542.1, BOLA1, MTRNR2L12, PCM1, RPL10,
CCDC146, ATPAF2, PARK7, MAK, YIPF5, ANKRD36, VWA5B1, DEK, MAP2K6, PIGN, NBPF9, NR2F1, SLC14A2, CEBPZ, TREH, PPP6R2, CIRSR, COX19, PRR16, CCR10, GPRASP2, RBM46, RAD1, TRIM37, CMC1,
PRRC2C, ATP1B2, F2R, RPL21P18, RP11-193E15.4, DNAAF4, PRKAG1, TUBA4B, EIF3E, IKBIP, SIGLECL1, CFAP92, LINC00933, EDRF1, CTD-2587H24.1, RSF1, RP13-228J13.5, RPL12P36, DPT, DOC2A, AC008155.1, MAMSTR, NCBP2AS2, ART5, RPS4XP9,
RPL39P28, KCNK17, SNRPF, SLC44A5, CDCA7L, SLC47A1, SNRPG, ANAPC1P1, SLC35A3, HEMK2, FOXF1, ESF1, ZCCHC8, PFDN1, CFAP263, RPL32P26, CCDC93, RBM39, CNTNAP5, METTL14, RPS9, PNPT1P1, RP11-456P18.2, CNTNAP3P1, RPS4XP2,
NBPF17P, TULP1, SON, EXOSC8, BLK, MDK, PIEZO2, RSPH4A, UPF3A, CCDC148, CORIN, SF3B6, TMA16, TAF7L, EPHA3, SMIM11B, NFIB, COL11A1, SMYD3, HMGB1, C14orf39, RPL23AP37, SPRED1, BCAS4, MAGEA8,
NPHP1, RPS4X, RPL22P19, IK, ATAD1, SERF2, SMDT1, RPL14, PRICKLE4, MLANA, FCRL2, CPNE8, NAP1L1, GLB1L3, ZC3H7A, PEX39, ADAD1, RP11-313E4.1, LYPD6, SEPTIN11, RP11-339B9.1, SUCO, SPATA16, COL9A1, WDR49,
AADACL2, DNLZ, RPL9P8, TIMM13, KANSL1, TRMT9B, GRIA4, PTGER1, AK6, SLC25A41, SSX2IP, EXOC1, RP11-781E19.1, PPP1R9A, RP11-824M15.3, RPL21P33, RPS2P44, RP11-266L9.4, ARRDC3, SERTAD3, CTH, RAD9A, PLSCR4, CXXC5, HIGD1AP17
